Organism: Homo sapiens
Source: Enrichr library DepMap WG CRISPR Screens Broad CellLines 2019
Set type: genes whose CRISPR knockout reduces the fitness of a cancer cell line
Resource: https://depmap.org/

Genes (399):
WDR83 PACS1 SLX4 TSC1 HSPA8 ANKH UBR3 IPO5 HEATR3 EPC2 SUDS3 ELOVL1 CIT BLTP2 ACSL3 PRR22 DNAJA1 NPRL2 H2AC14 SYVN1 TRNP1 PMM2 FAR1 ECT2L ARID4A
AZIN1 CCND3 MED31 LPCAT3 GABPB1 SPRING1 LAMTOR1 VPS37C DLD TMEM41A LIPT1 LGALS14 PSPC1 MARCHF6 PEX19 WASHC5 CEP68 GOLGA6L10 SMIM7 PLEKHN1 PEF1 MTF1 DHFR2 EMC6 NUP37
UCN MINDY2 SET ZNF98 UTP6 PAXIP1 SLC35G6 CHST4 WASHC4 H2AC18 USP17L12 WHAMM RAB10 IRS2 RAD50 MDH2 AAAS NSD1 OR10H2 MBTD1 B3GNT4 FH BTF3 RAB7A CS
RPL22L1 SAP130 NCKAP1L ANKS6 BBLN TRIM28 TMEM97 GOLGA8N TAF1A LIN52 MAPKAP1 MDM4 CHTF18 LDLR KMT2D ESCO2 TBC1D29P FBXO28 EP300 FDX1 AMBRA1 TIGD1 KCTD5 FANCF KDSR
OVOL2 FTH1 CYP4F11 STK39 ANKRD31 CDCA3 TAF4 NEMF SLC9A3 TRAPPC2L PTAR1 LPCAT1 H2BC10 DCP2 LST1 DIDO1 UBE2T PAX5 ITPK1 GOLGA6L6 SMARCA5 CWC25 TEF TMX1 CEP55
GCSH ZNF195 SLC25A19 ACOT12 HNRNPA1L2 PDXK AKT2 DDX39B EPSTI1 NAGLU SLC16A1 H1-3 PPCDC VPS54 H3C11 SELENOI NRBF2 ATP1B3 RARRES2 USH1G MYB PSME2 HSP90AB1 ENSA MBNL1
DROSHA IP6K1 CAD FRG2C OGFR TRIP13 NMNAT1 OPA1 ERCC4 CCP110 ANTXRL FIS1 PDHB FOXL2 ALAS1 GART LIG1 ARPP19 WASHC3 DPF2 GTF2H2 WDR48 PRODH GNPNAT1 ADIPOR2
DSCC1 ID3 FANCA EIF3J MAP2K7 TYMS YME1L1 REXO2 SLC25A22 NXT1 UPF3A SLC4A5 ABCG1 SPTSSA BRMS1 ATP5MC1 PDCD6IP LEO1 BRD2 TRIM49C PAICS ACLY TRAF2 TMEM127 ARF1
LSM10 GCLC UQCC1 PCYT2 KRTAP5-9 NGDN MTHFD1 IPPK PRAMEF12 C16orf86 CAB39 PPM1D PGM3 FAM219A TUBA4A UBE2O PI4KB UBE2J2 DOT1L CBFB NCOA4 VPS45 DIS3L ARID3A UMPS
PRKAR1A FANCI ALDH18A1 FECH SPNS1 LTBP3 PFAS MIEN1 ATP6V0A2 RPIA ERG CLPB H2AJ H2AC7 KRTAP10-9 PPTC7 SCRT1 SLC39A10 ABT1 SHLD1 KRTDAP SLC38A2 MRPL24 PDCL MEF2C
CDH5 BOLA2 SLC1A5 SLC25A1 TRIM33 TRMT6 OR5L2 RPP25L ZFR UQCC2 NFYA ACHE DNMT1 ATIC PCDHA4 PIK3CD ATP6V0D1 CCDC12 PEDS1 CYFIP1 WDR86 CDC42SE1 SMARCA4 TREML2 EED
APC BRIP1 SGPP1 ZNF506 H2BC15 ZNF710 DCAF15 PTRH1 KRT6A SPRR2G REXO1 CENPF IFNLR1 PAGR1 GOLT1B DCPS SLC20A1 VPS39 VPS52 GON4L PRAMEF5 STIP1 JHY ASF1B RBSN
DNM1 CSDE1 KEAP1 NAMPT PRPF39 ELOF1 TSC2 HMBS HCRTR1 COMMD8 ATAD3A BIRC2 FPGS ZMIZ1 ZSWIM8 SLC3A2 TMEM82 ZNF24 HAX1 CIAO2A H2BC18 RBP3 TUBD1 H2BC3 RUNX1
POLQ CHTOP OSBP CMIP COMMD3 BET1 ADSS2 RFFL CREBBP ACTG1 NPIPA5 OGDH MDM2 TIPRL CARM1 DDX19B TRNAU1AP PEX2 FADS2 TRIP12 DIXDC1 MEAF6 MEN1 ATP5F1A RPE65
DNAJB11 AGPAT3 MICOS13 BCAN LIAS ZEB2 H2BC5 RAB11A MARCHF5 USP17L5 PTMA SPI1 UXS1 PEX7 STK11 GATAD2A ZNF133 RND1 WDR83OS ALG12 EBF1 CEPT1 ZNF91 ZNF281 EAPP
RALGAPB RFWD3 CYB561A3 LUC7L2 AP1G2 KRTAP1-3 LCE1E CTDNEP1 SMARCC1 GFPT1 RAC3 RPS10 PALB2 RPL13A MZF1 FBXW11 ZNF629 EXOC2 MGAT1 GPR137 PFDN4 ABCB10 LIN54 LDB1

Gene list: Reh
